Organism: Caenorhabditis elegans
Source: WormBase development annotations

Genes expressed at this stage: WBPaper00040986 (56):
alr-1, ama-1, attf-4, C25D7.10, C50F7.5, cdc-5L, ceh-16, ceh-21, ceh-41, ceh-43, ceh-6, cep-1, cnd-1, dhhc-10, die-1, dsl-1, egl-27, egl-5, elt-1, elt-6, eor-1, F21D5.9, fkh-4, gadr-1, ges-1,
glp-1, lin-26, lin-39, lsy-27, mab-5, madf-10, mnm-2, moe-3, myrf-2, nfyb-1, nhr-171, nhr-23, nhr-25, nhr-49, nhr-68, nhr-69, pal-1, pgp-3, pha-4, R144.3, rad-54.L2, rbm-26, saeg-2, sdz-28, sup-37,
swsn-7, tbx-8, tps-2, ttx-3, unc-130, zip-8

Life stage: 474 min post first-cleavage Ce
The time period encompassing the 474th minute post first cleavage at 20 Centigrade with respect to Sulston's lineage tree.
Identifier: WBls:0000585
Parent terms: is a occurrent; is a C. elegans life stage occurring during 2-fold embryo; part of 2-fold embryo Ce
